Organism: Homo sapiens
Source: miEAA, miRWalk GO mature

microRNAs (77):
hsa-let-7a-5p, hsa-let-7f-5p, hsa-miR-1-3p, hsa-miR-106a-5p, hsa-miR-106b-5p, hsa-miR-10b-5p, hsa-miR-1229-3p, hsa-miR-124-3p, hsa-miR-125a-5p, hsa-miR-1260b, hsa-miR-1301-3p, hsa-miR-130b-3p, hsa-miR-132-3p, hsa-miR-145-5p, hsa-miR-146a-5p, hsa-miR-146b-5p, hsa-miR-151a-3p, hsa-miR-155-5p, hsa-miR-15b-5p, hsa-miR-16-5p, hsa-miR-17-5p, hsa-miR-182-5p, hsa-miR-18a-5p, hsa-miR-18b-5p, hsa-miR-1914-5p,
hsa-miR-196a-5p, hsa-miR-19a-3p, hsa-miR-19b-3p, hsa-miR-208a-3p, hsa-miR-208b-3p, hsa-miR-20a-5p, hsa-miR-20b-5p, hsa-miR-21-5p, hsa-miR-22-3p, hsa-miR-221-3p, hsa-miR-222-3p, hsa-miR-24-3p, hsa-miR-25-3p, hsa-miR-28-5p, hsa-miR-298, hsa-miR-299-5p, hsa-miR-302a-3p, hsa-miR-30a-5p, hsa-miR-30c-1-3p, hsa-miR-30c-5p, hsa-miR-32-5p, hsa-miR-335-5p, hsa-miR-345-5p, hsa-miR-361-5p, hsa-miR-363-3p,
hsa-miR-372-3p, hsa-miR-375-3p, hsa-miR-421, hsa-miR-423-3p, hsa-miR-503-5p, hsa-miR-505-5p, hsa-miR-515-3p, hsa-miR-519a-3p, hsa-miR-519b-3p, hsa-miR-519c-3p, hsa-miR-519d-3p, hsa-miR-519e-3p, hsa-miR-520a-3p, hsa-miR-520b-3p, hsa-miR-520h, hsa-miR-572, hsa-miR-590-3p, hsa-miR-639, hsa-miR-654-3p, hsa-miR-657, hsa-miR-769-3p, hsa-miR-92a-3p, hsa-miR-93-5p, hsa-miR-937-3p, hsa-miR-942-5p,
hsa-miR-96-5p, hsa-miR-98-5p

microRNA set: GO0046685 response to arsenic containing substance
